Ophthalmoparesis
Homo sapiens, Harmonizome dataset DisGeNET Gene-Phenotype Associations

Ophthalmoplegia is a paralysis or weakness of one or more of the muscles that control eye movement. (Human Phenotype Ontology, HP_0000597)

Link: https://www.disgenet.org/browser/0/1/0/C0751401
Set type: phenotype
Association: gene-phenotype associations curated from genetic association studies
Measurement: genetic association by data aggregation from genome-wide association and other genetic association studies

Genes (52):
- NPC1 (NPC intracellular cholesterol transporter 1)
- DES (desmin)
- GFPT1 (glutamine--fructose-6-phosphate transaminase 1)
- MT-ND2 (mitochondrially encoded NADH dehydrogenase 2)
- CHRNA1 (cholinergic receptor nicotinic alpha 1 subunit)
- SLC25A1 (solute carrier family 25 member 1)
- MT-ND4 (mitochondrially encoded NADH dehydrogenase 4)
- AFG3L2 (AFG3 like matrix AAA peptidase subunit 2)
- ATXN1 (ataxin 1)
- KRT5 (keratin 5)
- CHRND (cholinergic receptor nicotinic delta subunit)
- MT-ND3 (mitochondrially encoded NADH dehydrogenase 3)
- LY6E (lymphocyte antigen 6 family member E)
- MT-CO1 (mitochondrially encoded cytochrome c oxidase I)
- DOK7 (docking protein 7)
- KRT14 (keratin 14)
- AK9 (adenylate kinase 9)
- CACNA1A (calcium voltage-gated channel subunit alpha1 A)
- MT-CO3 (mitochondrially encoded cytochrome c oxidase III)
- GABRA3 (gamma-aminobutyric acid type A receptor subunit alpha3)
- CHRNB1 (cholinergic receptor nicotinic beta 1 subunit)
- MUSK (muscle associated receptor tyrosine kinase)
- MGME1 (mitochondrial genome maintenance exonuclease 1)
- TGFB1 (transforming growth factor beta 1)
- POLG (DNA polymerase gamma, catalytic subunit)
- RAPSN (receptor associated protein of the synapse)
- CHAT (choline O-acetyltransferase)
- SLC5A7 (solute carrier family 5 member 7)
- CHRNE (cholinergic receptor nicotinic epsilon subunit)
- LAMB2 (laminin subunit beta 2)
- MT-ND1 (mitochondrially encoded NADH dehydrogenase 1)
- MT-CO2 (mitochondrially encoded cytochrome c oxidase II)
- KCNJ18 (potassium inwardly rectifying channel subfamily J member 18)
- CACNA1S (calcium voltage-gated channel subunit alpha1 S)
- LRP4 (LDL receptor related protein 4)
- MTM1 (myotubularin 1)
- MT-ND6 (mitochondrially encoded NADH dehydrogenase 6)
- SCO2 (synthesis of cytochrome C oxidase 2)
- SCN4A (sodium voltage-gated channel alpha subunit 4)
- MT-ATP6 (mitochondrially encoded ATP synthase 6)
- MAPT (microtubule associated protein tau)
- COL13A1 (collagen type XIII alpha 1 chain)
- ATXN2 (ataxin 2)
- TWNK (twinkle mtDNA helicase)
- TCIRG1 (T cell immune regulator 1, ATPase H+ transporting V0 subunit a3)
- AGRN (agrin)
- CHMP1B (charged multivesicular body protein 1B)
- MT-ND5 (mitochondrially encoded NADH dehydrogenase 5)
- COLQ (collagen like tail subunit of asymmetric acetylcholinesterase)
- PTPN22 (protein tyrosine phosphatase non-receptor type 22)
- ATN1 (atrophin 1)
- TYMP (thymidine phosphorylase)
